Cell type: Mpp3, Lung
Species: Mus musculus
Database: singleCellBase
Papers: BCG Educates Hematopoietic Stem Cells to Generate Protective Innate Immunity against Tuberculosis
Tissue: Lung

Markers, PMID 29328912 (3):
- Cd34 (CD34 antigen)
- Cd48 (CD48 antigen)
- LKS
